# CYP27B1

Organism: Homo sapiens
Source: miEAA, NPInter mature

microRNAs (2):
hsa-miR-31-5p, hsa-miR-16-1-3p
